microRNA set: regulation of neurotransmitter secretion
Species: Mus musculus
Database: miEAA, miRPathDB GO Biological process mature

microRNAs (1):
mmu-miR-3964
